Labial hypoplasia
Homo sapiens, DisGeNET, all sources

UMLS: C1850325
Class: Finding

Score 0.1 to 0.3 (7):
AR, POR, SEMA3E, CHD7, PORCN, CCNQ, AFG2A
